Gall Bladder Diseases
Homo sapiens, Enrichr library DisGeNET

Set type: genes associated with a disease
Resource: https://www.disgenet.org

Genes (28):
DLAT, MIR21, CETP, TGFBR2, CDKN2A, VEGFA, FCGR3B, FLVCR2, S100A8, FCGR3A, TFF3, ERBB2, APOB, UGT1A1, ABCG8, APOE, ABCB4, CYP17A1, TP53, CDO1, FOXP3, ATN1, TTC39B, APOA1, EBAG9,
LEP, CCK, ABCG5
